Organism: Homo sapiens
Source: Harmonizome dataset GeneRIF Biological Term Annotations
Set type: biological term
Association: gene-biological term associations from literature-supported statements describing functions of genes
Measurement: association by literature curation

Genes (11):
- HMGA2 (high mobility group AT-hook 2)
- LPP (LIM domain containing preferred translocation partner in lipoma)
- SOX9 (SRY-box transcription factor 9)
- MRTFB (myocardin related transcription factor B)
- GFAP (glial fibrillary acidic protein)
- ACAN (aggrecan)
- RAD51B (RAD51 paralog B)
- ZFTA (zinc finger translocation associated)
- COL2A1 (collagen type II alpha 1 chain)
- MUC1 (mucin 1, cell surface associated)
- BIRC5 (baculoviral IAP repeat containing 5)

Gene list: chondroid
